# DMRTB1 (DMRT like family B with proline rich C-terminal 1)

Organism: Homo sapiens
Source: ChEA3 tissue library, cervix
Content: genes co-expressed with the factor in samples of this tissue

Co-expressed genes (300):
OR4C10P, VN1R92P, CLEC4GP1, YRDCP3, OR10H3, CH17-118O6.4, MTND5P3, XXBAC-BPG181M17.5, SNRPEP10, CTB-1144G6.5, RP11-447G11.1, REG1B, MTND5P13, RP4-590F24.1, IGLV1-41, PNLIP, BMP10, AC004987.10, MRPS21P3, AC004987.9, AC103564.6, RP11-42L13.3, CSPG4P3Y, CSPG4P4Y, KIR3DL2,
SERPINA12, FAM32BP, OR2R1P, PRG3, RP11-345K9.3, FAM86LP, OR14I1, SUMO2P10, AC018865.5, WNT8A, RP11-640N20.9, PTH2, RP11-344L21.1, NPAP1P4, CTD-2207O23.10, UQCRHP2, RNF126P1, RBMXL3, TRAV39, DNM1P17, IGHV3-65, RP11-449L13.2, HMGB1P18, KCNA10, MTND6P24,
OR2S2, CTB-88F18.4, RP1-249H1.3, ELOBP1, RP1-101G11.2, HSD3BP2, RP4-771M4.2, AC004837.3, PABPC1P10, RP11-293B20.2, RP5-854E16.2, RP11-88E18.1, S100A11P2, RP11-690C23.5, YBX3P1, RP11-616K6.1, RP11-193H5.8, CTBP2P3, RP11-510I6.2, SLC25A5P4, CTD-2192J16.22, PRAC1, C8A, C9orf57, NDUFB4P5,
CFL1P6, RP11-163G10.4, CTD-2537I9.19, DUSP5P2, VDAC1P3, RP1-130G2.1, RP5-1049N15.2, RP11-136C24.1, RP11-701B6.1, AL133244.1, RAD17P1, AFG3L2P1, OR13J1, RP11-735A19.3, RP13-150K15.1, RBMXP1, RP6-186E3.1, AMBN, TUBB8P5, RP11-290L1.6, NRTN, VDAC1P7, KRT8P17, CTC-559E9.9, BFSP2,
RP11-389C8.1, CTC-534B23.1, CTD-2555K7.1, FAM8A6P, GAPDHP32, PGBDF, NOBOX, OR2S1P, EIF4BP4, CTD-2008P7.5, PHB1P1, P2RX6P, RP11-77G22.2, RPS8P6, RP11-342M1.6, TPT1P1, MZT1P2, URGCP-MRPS24, AP002414.1, ACTBP6, TUBB8P9, RPL17P37, TRAV41, CTD-2022H16.3, H3P44,
REEP6, CTD-3162L10.5, ELANE, MFAP1P1, COX6A2, AC009299.5, SLC25A3P2, RP11-23F23.3, AC098831.4, TUBBP9, RP4-539M6.18, PMPCAP1, FAUP2, YBX1P5, IGLV1-50, RPL5P6, RPL12P36, CRYAA, GAMT, C19orf81, MRPS31P2, CTD-2616J11.11, RP11-326C3.4, TRIM6-TRIM34, WDR45BP1,
RTP1, GAPDHP29, KRT18P33, RPL12P7, RPL18P11, HSP90AB6P, RP11-341B24.3, CTD-3214H19.16, RP11-1148O4.1, TOMM22P5, KRT82, SPDYC, RP11-571M6.15, RPL17P51, RP11-655B23.1, RP11-613G13.1, AC139143.2, BOLA3P2, ACTG1P19, WNT6, SRIP3, MIR1199, RP11-54C4.2, PALM, JSRP1,
TECRP2, CTD-2192J16.24, MSMP, KB-1572G7.5, PROK1, VDAC1P5, LRRC26, CAMP, EEF1A1P21, RP11-365F18.1, KRT18P24, KRT8P51, RPSAP31, XTBD1P1, TBATA, AC068522.4, GC, PGAM5P1, CAMK2N2, RP11-47G4.1, MORF4L2P1, RP11-416N13.1, CTD-2140B24.4, ALDOAP1, RP11-51F16.8,
AC005740.4, GAPDHP66, SYCE3, CTD-2244C20.1, PLK5, TMEM37, PSMA6P4, OR7G2, RBMXL2, AD000671.6, RP11-777J24.1, ACTN4P1, CCDC169-SOHLH2, RP11-467I20.3, BTBD16, ALG1L8P, SHC1P1, NRGN, GIP, RHOT1P3, RP11-544O24.2, RP11-71B7.1, AP000275.64, AC073109.2, NME2P1,
MTND4P13, AKR1B1P1, RP11-259P15.3, ASS1P7, CTB-162E12.1, SLC25A6P4, OCEL1, FAM171A2, OR7E29P, HAO2, GAS2L2, CCDC51, RP11-361M4.1, CITED4, DNMT3L, RP11-336N8.2, RBBP4P5, GJD3, STK32C, RP11-548K12.2, MEIOSIN, CPA5, RPSAP7, CHCHD10, RP11-622C24.1,
BRD7P1, NYX, NHERF1, SLN, RPLP2P1, FAM167B, BPIFA2, WBP11P1, RP11-350J20.9, TMEM160, MT-ND4, RP11-390F4.2, EEF1A1P34, MTND4LP5, NPR1, GDI2P1, BPIFB4, OR2A13P, DRD5P1, CLDND2, MTND1P15, RP11-566K11.2, MBOAT4, RBP3, RP11-534L6.3,
WI2-2118C23.2, RP11-529A4.4, RTN2, RP11-77K12.7, RP11-425L10.1, RP11-419C19.1, NPM1P11, CH507-9B2.2, HSPD1P8, RPL19P18, KREMEN2, RP11-815J4.7, ZNF580, CTD-2200P10.1, RP11-350O14.18, RPS26P49, TLE2, SNTA1, DPM3, RP11-889L3.4, RP4-614C10.1, RP11-251G23.2, ASS1P4, SMIM45, RP11-1084J3.3
